# PIM1 (Pim-1 proto-oncogene, serine/threonine kinase)

Organism: Homo sapiens
Source: KEA3, STRING library
Content: functional partners from STRING

Associated proteins (1413):
A1BG-AS1, AANAT, ABCB1, ABCG2, ABL1, ABL2, ABTB1, ACACA, ACACB, ACHE, ACSL3, ACSL4, ACTB, ACVR1, ACVR1B, ACVR1C, ACVR2A, ACVR2B, ACVRL1, ADCY10, ADD1, ADD3, ADSS2, AEN, AHI1,
AICDA, AIF1, AIF1L, AK2, AK3, AK4, AK7, AK8, AK9, AKR1B1, AKT1, AKT1S1, AKT2, AKT3, AKTIP, ALB, ALDH7A1, ALK, AMBRA1, AMHR2, AMN1, ANK1, ANK2, ANK3, ANKAR,
ANKDD1A, ANKDD1B, ANKEF1, ANKFY1, ANKHD1, ANKK1, ANKLE1, ANKMY2, ANKRA2, ANKRD1, ANKRD10, ANKRD16, ANKRD17, ANKRD18A, ANKRD18B, ANKRD2, ANKRD20A1, ANKRD20A2P, ANKRD20A3P, ANKRD20A4P, ANKRD22, ANKRD23, ANKRD24, ANKRD26, ANKRD27,
ANKRD28, ANKRD29, ANKRD30A, ANKRD30B, ANKRD30BL, ANKRD35, ANKRD36, ANKRD36B, ANKRD36C, ANKRD37, ANKRD39, ANKRD42, ANKRD44, ANKRD46, ANKRD49, ANKRD50, ANKRD52, ANKRD53, ANKRD54, ANKRD55, ANKRD6, ANKRD60, ANKRD61, ANKRD62, ANKRD63,
ANKRD65, ANKRD66, ANKRD7, ANKRD9, ANKS1A, ANKS1B, ANKS3, ANKS4B, ANKS6, ANXA5, APPL1, AR, ARAF, ARF1, ARF3, ARF4, ARF5, ARF6, ARHGAP10, ARHGAP26, ARHGAP42, ARHGEF16, ARL1, ARL10, ARL11,
ARL13B, ARL14, ARL15, ARL16, ARL17A, ARL17B, ARL3, ARL4A, ARL4C, ARL4D, ARL5A, ARL5B, ARL5C, ARL6, ARL8A, ARL8B, ARL9, ARPC5, ARR3, ARRDC1, ARRDC2, ARRDC3, ARRDC4, ARRDC5, ASB1,
ASB10, ASB11, ASB12, ASB13, ASB14, ASB15, ASB16, ASB18, ASB2, ASB3, ASB4, ASB5, ASB6, ASB7, ASB8, ASB9, ASF1B, ASTL, ASZ1, ATF3, ATG4A, ATG4B, ATG4C, ATG4D, ATM,
ATP10A, ATP10B, ATP10D, ATP11A, ATP11B, ATP11C, ATP12A, ATP2A1, ATP2A2, ATP2A3, ATP2C1, ATP2C2, ATP4A, ATP5PF, ATP6V1A, ATP8A1, ATP8A2, ATP8B1, ATP8B2, ATP8B3, ATP8B4, ATR, AURKA, AURKB, AURKC,
AXL, BAD, BARD1, BCL2, BCL2L1, BCL2L11, BCL3, BCL6, BCR, BECN1, BIRC6, BLK, BMPR1A, BMPR1B, BMPR2, BMX, BOLA2, BOLA2B, BOLL, BRAF, BRD2, BRD4, BRSK1, BRSK2, BTK,
BTN1A1, BUD31, C17orf75, CAB39, CAB39L, CABP1, CABP2, CABP4, CABP5, CABP7, CAD, CALB1, CALB2, CALM1, CALM2, CALM3, CALML3, CALML4, CALML5, CALML6, CALN1, CAMK1, CAMK1D, CAMK1G, CAMK4,
CAMKK1, CAMKK2, CARD11, CASKIN1, CASKIN2, CASP3, CAT, CBX1, CBX3, CCDC144A, CCL5, CCN2, CCNA1, CCNA2, CCNB1, CCNB2, CCNB3, CCNC, CCND1, CCND3, CCNE1, CCNE2, CCNF, CCNG1, CCNG2,
CCNI, CCNI2, CCNJL, CCNO, CCNP, CD180, CD19, CD1B, CD1C, CD1D, CD1E, CD209, CD22, CD34, CD40, CD5, CD79A, CD79B, CDC14A, CDC14B, CDC20, CDC25A, CDC25B, CDC25C, CDC34,
CDC42, CDC42BPA, CDC42BPB, CDC42BPG, CDC6, CDIPT, CDK1, CDK10, CDK11B, CDK12, CDK13, CDK14, CDK15, CDK16, CDK17, CDK18, CDK2, CDK20, CDK3, CDK4, CDK5, CDK6, CDK7, CDK8, CDK9,
CDKL1, CDKL2, CDKL4, CDKN1A, CDKN1B, CDKN2A, CDKN2B, CDKN2C, CDKN2D, CDKN3, CEBPA, CEBPB, CEBPD, CEBPE, CEP97, CETN1, CETN2, CETN3, CFAP52, CHEK1, CHEK2, CHP1, CHP2, CHRAC1, CHUK,
CIB1, CIB2, CIB3, CIB4, CIRBP, CISH, CIT, CLEC4D, CLEC4E, CLK1, CLK2, CLK3, CLK4, CLPB, CLU, CLUL1, CLXN, CNBD2, CNOT4, CNOT8, CNTNAP1, CNTRL, COL4A2, COPS7A, CORO1A,
CPLANE2, CREB1, CRISPLD1, CRP, CSF2, CSK, CSNK1A1L, CSNK2A1, CSNK2A2, CSNK2A3, CTSD, CTTNBP2, CXCL12, CXCL8, CXCR4, CYBB, CYCS, DAP, DAPK2, DAPK3, DAZL, DCAF11, DCAF4, DCP1A, DCP1B,
DDX6, DECR1, DHDH, DHX9, DICER1, DIRAS1, DIRAS2, DIRAS3, DMPK, DNAAF1, DNAAF11, DNAI4, DNAJA1, DNAJA2, DNAJA4, DNAJC10, DNAJC27, DNAJC6, DNAL1, DRC3, DRC8, DROSHA, DSTYK, DUSP1, DUSP10,
DUSP12, DUSP13B, DUSP14, DUSP15, DUSP16, DUSP18, DUSP19, DUSP2, DUSP21, DUSP22, DUSP23, DUSP26, DUSP28, DUSP29, DUSP3, DUSP4, DUSP5, DUSP6, DUSP7, DUSP8, DUSP9, DYNLL1, DYRK1A, DYRK1B, DYRK2,
EBF3, EDC3, EDF1, EEA1, EEF2, EFCAB11, EFCAB13, EFCAB3, EFCAB6, EFCAB7, EFCAB9, EFL1, EGF, EGFR, EIF2AK1, EIF2AK4, EIF4A1, EIF4A2, EIF4B, EIF4E, EIF4EBP1, EIF4H, ELANE, EMC1, EPHA1,
EPHA10, EPHA2, EPHA3, EPHA4, EPHA5, EPHA6, EPHA7, EPHA8, EPHB1, EPHB2, EPHB3, EPHB4, EPHB6, EPHX2, EPM2A, ERAS, ERCC1, ERCC2, ERCC4, ERLEC1, ERN1, ERN2, ESPL1, ESPN, ESPNL,
ESR1, ESX1, EVI5, EXOC6, EXOC6B, EXOC7, EZH2, F2, FANCD2, FANK1, FAS, FAU, FBLIM1, FBXL12, FBXL13, FBXL14, FBXL15, FBXL16, FBXL17, FBXL19, FBXL22, FBXL3, FBXL4, FBXL6, FBXL7,
FBXL9P, FBXO39, FBXO42, FBXW7, FEM1A, FEM1B, FEM1C, FER, FES, FGR, FH, FKBP14, FKBP1A, FKBP9, FLCN, FLT1, FLT3, FN1, FOS, FOSB, FOSL1, FOXA1, FOXA2, FOXA3, FOXM1,
FOXO1, FOXO3, FOXO4, FOXP1, FOXP3, FRAT1, FRK, FXYD1, FYN, FZR1, GABPB1, GABPB2, GADD45B, GAK, GAPDH, GAPVD1, GAS7, GATA1, GATA2, GATA3, GEM, GFI1, GJB3, GJB4, GJB5,
GNAT3, GNE, GPD1, GPD1L, GPI, GPN2, GPR180, GRAP, GRHL3, GRID2IP, GRTP1, GSK3A, GSK3B, GUCA1A, GUCA1B, GUCA1C, GYS1, H3-4, H3-7, H3C14, H6PD, HACE1, HARS2, HASPIN, HCK,
HDAC1, HDAC10, HDAC11, HDAC2, HDAC3, HDAC4, HDAC5, HDAC6, HDAC7, HDAC8, HDAC9, HDHD2, HELLS, HEY1, HIP1, HIP1R, HIPK2, HK1, HK2, HLA-DOB, HNRNPA0, HNRNPA1, HNRNPA1L2, HNRNPA2B1, HNRNPA3,
HNRNPAB, HNRNPC, HNRNPCL1, HNRNPCL2, HNRNPD, HNRNPDL, HPCA, HPCAL1, HPCAL4, HPN, HRAS, HSF1, HSF2, HSF4, HSFX1, HSFX2, HSP90AA1, HSP90AB1, HSPA4, HSPD1, HUS1, HUS1B, ICAM3, IDH1, IER3IP1,
IGF1R, IKBKB, IKBKE, IKBKG, IKZF1, IL10, IL1B, IL2, IL3, IL31RA, IL4, IL6, ILK, ILKAP, IMP4, IMPA1, INS, INSR, INSRR, INVS, IRAK1, IRAK2, IRAK3, IRAK4, IRF4,
ISG15, ISYNA1, ITK, ITPKB, ITPKC, IVNS1ABP, JAK1, JAK2, JAK3, JUN, JUNB, KANK1, KANK2, KANK3, KANK4, KAT2B, KCNH2, KCNIP1, KCNIP2, KCNIP3, KCNIP4, KDM2A, KDM2B, KDM7A, KIDINS220,
KIT, KLF4, KLF5, KLHDC1, KLHDC10, KLHDC2, KLHDC9, KLHL27, KRAS, KSR1, KSR2, LAMB2, LAMP1, LCK, LDB1, LDB2, LGALS3BP, LIMK1, LIMK2, LIPN, LMNB2, LMO2, LONRF2, LRGUK, LRRC23,
LRRC43, LRRC46, LRRC49, LRRC56, LRRC61, LRRC9, LRRCC1, LRRIQ1, LRRIQ3, LRRK1, LRRK2, LTK, LUC7L2, LYN, LYZ, MALRD1, MAMDC4, MAOA, MAP2K1, MAP2K2, MAP2K3, MAP2K4, MAP2K5, MAP2K6, MAP2K7,
MAP3K1, MAP3K10, MAP3K11, MAP3K14, MAP3K19, MAP3K2, MAP3K20, MAP3K21, MAP3K3, MAP3K5, MAP3K7, MAP3K8, MAP3K9, MAPK1, MAPK10, MAPK11, MAPK12, MAPK13, MAPK14, MAPK15, MAPK3, MAPK4, MAPK6, MAPK7, MAPK8,
MAPK9, MAPKAPK2, MAPKAPK3, MARK3, MAST1, MATK, MAX, MCL1, MCM2, MCM5, MCM9, MCMDC2, MDM2, MED14, MERTK, MET, MFAP2, MGAT4C, MIB1, MIB2, MKNK2, MLKL, MLST8, MMP9, MMUT,
MOS, MPHOSPH8, MPL, MRAS, MRC1, MRPL44, MRPS6, MST1R, MTOR, MTPN, MUSK, MYADM, MYB, MYC, MYCL, MYCN, MYD88, MYL1, MYL10, MYL11, MYL12A, MYL12B, MYL2, MYL3, MYL4,
MYL5, MYL6, MYL6B, MYL7, MYL9, MYLK4, MYO1G, MYO3A, MYO3B, MYSM1, NAP1L1, NAP1L2, NAP1L3, NAP1L4, NAP1L5, NAP1L6P, NCALD, NCS1, NEDD8, NEK10, NEK2, NEK6, NEK7, NF1, NFATC1,
NFIL3, NFKB1, NFKB2, NFKBIA, NFKBIB, NFKBID, NFKBIE, NFKBIZ, NFYC, NHLH1, NKPD1, NKTR, NME8, NOCT, NOL3, NOS3, NOTCH1, NPR2, NPTX2, NR1D1, NR1D2, NRARP, NRAS, NTRK1, NTRK2,
NTRK3, NUDT12, NUMA1, NUP37, OASL, OCM, OCM2, OPHN1, OTULIN, OXSR1, P2RY8, P4HTM, PAAF1, PAK1, PAK2, PAK3, PAK4, PARP1, PARVA, PASK, PAX5, PBK, PBX1, PCSK9, PDE2A,
PDE6B, PDGFB, PDIK1L, PDP1, PDP2, PDPK1, PEPD, PFKFB3, PGLYRP1, PHF2, PHF21A, PHF8, PHKG1, PHKG2, PHLPP1, PHLPP2, PHYKPL, PI3, PI4KA, PI4KB, PIDD1, PIK3C2A, PIK3C2B, PIK3C2G, PIK3C3,
PIK3CA, PIK3CB, PIK3CD, PIK3CG, PIM2, PIN1, PKDCC, PKMYT1, PKN1, PKN2, PKN3, PLCG2, PLK1, PLRG1, PNCK, PNPLA6, PNPLA7, POLH, POLI, POMC, PP2D1, PPAN, PPEF1, PPEF2, PPM1A,
PPM1B, PPM1D, PPM1E, PPM1F, PPM1G, PPM1K, PPM1L, PPM1N, PPP1CA, PPP1CB, PPP1CC, PPP1R12A, PPP1R12B, PPP1R12C, PPP1R16A, PPP1R16B, PPP1R27, PPP1R7, PPP2CA, PPP2CB, PPP2R2A, PPP2R2B, PPP2R2C, PPP2R2D, PPP2R5A,
PPP2R5B, PPP2R5C, PPP2R5D, PPP2R5E, PPP3CA, PPP3CB, PPP3CC, PPP3R1, PPP3R2, PPP4C, PPP5C, PPP5D1P, PPP6C, PPTC7, PRC1, PRDM10, PRDX1, PRDX2, PRDX3, PRDX4, PRKAA2, PRKAB1, PRKAB2, PRKACA, PRKACB,
PRKACG, PRKAG1, PRKAG2, PRKAG3, PRKAR1A, PRKAR1B, PRKAR2A, PRKAR2B, PRKCD, PRKCE, PRKCH, PRKCI, PRKCQ, PRKCZ, PRKDC, PRKG1, PRKG2, PRKN, PRKX, PRL, PRMT5, PRTN3, PSKH1, PSKH2, PSMD10,
PTEN, PTGER2, PTK6, PTK7, PTPDC1, PTPN12, PTPRC, PTPRO, PVALB, RAB11A, RAB11B, RAB12, RAB14, RAB20, RAB25, RAB2A, RAB2B, RAB39A, RAB39B, RAB3IL1, RAB3IP, RAB42, RAB4A, RAB4B, RAB5A,
RAB7A, RAB7B, RABEPK, RABGEF1, RABL2A, RABL2B, RAC1, RAC2, RAC3, RACK1, RAD1, RAD17, RAD23A, RAD23B, RAD51, RAD9A, RAD9B, RAF1, RAI14, RALA, RALB, RALY, RALYL, RAP1A, RAP1B,
RAP2A, RAP2B, RAP2C, RAPGEF4, RASD1, RASD2, RASL10A, RASL10B, RASL11A, RASL11B, RASL12, RBM3, RBM34, RBPMS, RCC1, RCVRN, REM1, REM2, RERG, RERGL, RFXANK, RGS20, RHBDL3, RHEB, RHEBL1,
RHOA, RHOB, RHOBTB1, RHOBTB2, RHOBTB3, RHOC, RHOD, RHOF, RHOG, RHOH, RHOJ, RHOQ, RHOT1, RHOT2, RHOU, RHOV, RICTOR, RIOK1, RIPK1, RIPK2, RIPK3, RIPK4, RIT1, RIT2, RNASEL,
RND1, RND2, RND3, RNF20, RNF31, RNF40, RNF6, ROCK1, ROCK2, ROR1, ROR2, ROS1, RPS19, RPS6, RPS6KA1, RPS6KA2, RPS6KB1, RPS6KB2, RPTOR, RRAD, RRAS, RRAS2, RRM2, RRM2B, RUNX1,
RUNX2, RUNX3, SBDS, SCAND1, SCGB2A1, SCGN, SCYL1, SEC22B, SEPTIN12, SEPTIN3, SEPTIN9, SERPINA1, SETD2, SFN, SGK1, SGK2, SGK3, SGTA, SGTB, SH3PXD2A, SH3PXD2B, SHANK1, SHANK2, SIRT1, SKP2,
SLC12A2, SLC17A6, SLC25A16, SLC2A10, SLC2A12, SLC2A13, SLC2A6, SLC2A8, SLC40A1, SLC49A4, SLC67A1, SLC9B1, SLCO3A1, SLF1, SLIRP, SMG1, SMG5, SMG6, SMG7, SNCAIP, SND1, SNX1, SNX2, SNX30, SNX4,
SNX5, SNX6, SNX7, SNX8, SOCS1, SOCS2, SOCS3, SOCS4, SOCS5, SOD2, SORD, SOX13, SOX15, SOX5, SOX6, SPATA21, SPI1, SPO11, SPON1, SPRY4, SRARP, SRC, SRMS, SRPK1, SRPK2,
SRPK3, SRSF10, SRSF12, SSBP2, SSH1, SSH2, SSH3, STAM2, STAT1, STAT2, STAT3, STAT4, STAT5A, STAT5B, STAT6, STK16, STK17A, STK17B, STK24, STK25, STK26, STK3, STK32A, STK32B, STK32C,
STK33, STK35, STK38, STK38L, STK39, STK4, STRADA, STRADB, STXBP1, STXBP2, STXBP3, STYX, STYXL1, STYXL2, SURF6, SUSD2, SUZ12, SYK, TAB1, TACR3, TAF5L, TANC1, TANC2, TAOK3, TAP2,
TBC1D2, TBC1D2B, TBC1D30, TBK1, TBX21, TCF3, TCL1A, TCL1B, TEC, TEF, TEN1-CDK3, TENT2, TESC, TESK1, TESK2, TGFBR1, TGFBR2, TLR1, TLR10, TLR2, TLR3, TLR4, TLR5, TLR6, TLR7,
TLR8, TLR9, TMBIM6, TNF, TNFAIP3, TNK2, TNKS, TNKS2, TNNC1, TNNC2, TNNI3K, TNS1, TNS2, TNS3, TNS4, TONSL, TP53, TPTE, TPTE2, TRA2A, TRA2B, TRAPPC2, TRIM23, TRIM32, TRIP10,
TRIP12, TRNAU1AP, TRPA1, TRRAP, TSC2, TSSK6, TTC28, TXK, TXN, TXNIP, TXNRD1, TYK2, TYRO3, UACA, UBA1, UBB, UBBP4, UBC, UBD, UBE4A, UBL4A, UBL4B, UBQLN1, UBQLN4, UBXN6,
UCK2, UHMK1, ULK1, ULK2, ULK3, UPF3B, UPP1, UPP2, USH1G, USP32, USP6, VAC14, VEGFA, VIM, VPS33B, VRK1, VSNL1, VWA1, WDR1, WDR13, WDR27, WDR31, WDR38, WDR45, WDR45B,
WDR49, WDR5, WDR59, WDR5B, WDR88, WDR90, WDTC1, WEE1, WEE2, WRNIP1, WSB1, WSB2, XPA, XPO1, XRCC1, XRCC6, XRN1, YES1, YKT6, YTHDF1, YTHDF2, YTHDF3, YWHAB, YWHAE, YWHAG,
YWHAH, YWHAQ, YWHAZ, ZAP70, ZBTB1, ZBTB17, ZCRB1, ZEB2, ZFAND4, ZG16, ZNF165, ZNF675, ZNF740
